Organism: Canis lupus familiaris
Source: Gene Ontology annotations
Aspect: biological process
Evidence codes: ISS sequence or structural similarity

Genes annotated directly (1):
- PLN (phospholamban): involved in, ISS

GO term: negative regulation of ATPase-coupled calcium transmembrane transporter activity
Any process that stops, prevents or reduces the frequency, rate or extent of an ATPase-coupled calcium transmembrane transporter activity.
Identifier: GO:1901895
Synonyms: down regulation of ATP phosphohydrolase (Ca2+-transporting); down regulation of Ca(2+)-transporting ATPase activity; down regulation of Ca2+-pumping ATPase activity; down regulation of Ca2+-transporting ATPase activity; down regulation of calcium transporting ATPase activity; down regulation of calcium-transporting ATPase activity
Parent terms: is a negative regulation of ATP-dependent activity; is a negative regulation of calcium ion transmembrane transporter activity; is a regulation of ATPase-coupled calcium transmembrane transporter activity
